Disease: spinocerebellar ataxia 2
Species: Mus musculus
Database: Alliance of Genome Resources disease annotations
Description: An autosomal dominant cerebellar ataxia that is characterized by ataxia, bulbar palsy, peripheral neuropathy chorea and muscle atrophy, has material basis in mutation in the ATXN2 gene.
Identifier: DOID:0050955
Synonyms: olivopontocerebellar atrophy 2; olivopontocerebellar atrophy, Holguin type; olivopontocerebellar atrophy II; OPCA2; SCA2; spinocerebellar ataxia, Cuban type
Parent terms: is a autosomal dominant cerebellar ataxia; is a olivopontocerebellar atrophy
Evidence codes: IEA electronic annotation; TAS traceable author statement

Associated genes (2):
- Atxn2 (ataxin 2): implicated via orthology, IEA based on ATXN2 (Hsa), Atx2 (Dme) | implicated, TAS (Atxn2<tm2.1Aub>) PMID:22956915
- Atxn2l (ataxin 2-like): implicated via orthology, IEA based on Atx2 (Dme)
